# arginyl-tRNA--protein transferase activity

Organism: Drosophila melanogaster
Source: Gene Ontology annotations
Aspect: molecular function
Evidence codes: IBA biological aspect of ancestor; IEA electronic annotation

Catalysis of the reaction: an N-terminal L-alpha-aminoacyl-[protein] + L-arginyl-tRNA(Arg) = H+ + N-terminal L-arginyl-L-amino acid-[protein] + tRNA(Arg).

Genes annotated directly (1):
- Ate1 (Arginyltransferase 1): enables, IEA; IBA

Identifier: GO:0004057
Synonyms: arginyl-tRNA protein transferase activity
Parent terms: is a aminoacyltransferase activity; is a catalytic activity, acting on a protein; is a catalytic activity, acting on a tRNA
